Gene set: Medicine, Chinese Traditional
Species: Homo sapiens
Database: Enrichr library PhenGenI Association 2021
Set type: genes mapped to variants associated with a trait
Resource: https://www.ncbi.nlm.nih.gov/gap/phegeni

Genes (18):
- CTH (cystathionine gamma-lyase)
- TRABD2B (TraB domain containing 2B)
- FREM2 (FRAS1 related extracellular matrix 2)
- PPIAP17 (peptidylprolyl isomerase A pseudogene 17)
- PON2 (paraoxonase 2)
- RRN3P2 (RRN3 pseudogene 2)
- CASP3P1 (caspase 3 pseudogene 1)
- ATP10B (ATPase phospholipid transporting 10B (putative))
- HS6ST1 (heparan sulfate 6-O-sulfotransferase 1)
- LOC101927359
- PCDH10 (protocadherin 10)
- GABRB2 (gamma-aminobutyric acid type A receptor subunit beta2)
- RNA5SP103 (RNA, 5S ribosomal pseudogene 103)
- ENSAP1 (endosulfine alpha pseudogene 1)
- SNX29P2 (sorting nexin 29 pseudogene 2)
- ZNF665 (zinc finger protein 665)
- PIEZO2 (piezo type mechanosensitive ion channel component 2)
- CYP46A4P (cytochrome P450 family 46 subfamily A member 4, pseudogene)
